GO term: protein-mitochondrial outer membrane tethering activity
Species: Schizosaccharomyces pombe
Database: Gene Ontology annotations
Description: The binding activity of a molecule that brings together a protein or protein complex and a mitochondrial outer membrane lipid or membrane-associated protein, in order to maintain the localization of the protein, or protein complex at a specific mitochondrial outer membrane location.
Identifier: GO:0180050
Parent terms: is a protein-membrane adaptor activity
Aspect: molecular function
Evidence codes: NAS non-traceable author statement

Genes annotated directly (1):
- SPOM_SPBC11C11.06C (uncharacterized protein): enables, NAS
